microRNA set: UGUGGGC
Species: Mus musculus
Database: miEAA, miRBase Seed family mature

microRNAs (2):
mmu-miR-134-3p, mmu-miR-3620-5p
